# Ubiquitin-dependent degradation of Cyclin D

Organism: Homo sapiens
Source: Harmonizome dataset Reactome Pathways 2014
Set type: pathway

Genes (50):
- CCND1 (cyclin D1)
- PSMC3 (proteasome 26S subunit, ATPase 3)
- PSMB1 (proteasome 20S subunit beta 1)
- PSMA3 (proteasome 20S subunit alpha 3)
- PSMB3 (proteasome 20S subunit beta 3)
- PSMC2 (proteasome 26S subunit, ATPase 2)
- PSMB2 (proteasome 20S subunit beta 2)
- PSMB6 (proteasome 20S subunit beta 6)
- PSMD2 (proteasome 26S subunit ubiquitin receptor, non-ATPase 2)
- PSMB5 (proteasome 20S subunit beta 5)
- PSMD5 (proteasome 26S subunit, non-ATPase 5)
- PSME2 (proteasome activator subunit 2)
- PSMD3 (proteasome 26S subunit, non-ATPase 3)
- PSME1 (proteasome activator subunit 1)
- PSMD7 (proteasome 26S subunit, non-ATPase 7)
- UBC (ubiquitin C)
- PSMF1 (proteasome inhibitor subunit 1)
- PSMD9 (proteasome 26S subunit, non-ATPase 9)
- PSMA6 (proteasome 20S subunit alpha 6)
- PSMD8 (proteasome 26S subunit, non-ATPase 8)
- PSMA2 (proteasome 20S subunit alpha 2)
- PSMB8 (proteasome 20S subunit beta 8)
- PSMD1 (proteasome 26S subunit, non-ATPase 1)
- PSMD6 (proteasome 26S subunit, non-ATPase 6)
- PSMB11 (proteasome subunit beta 11)
- PSMA1 (proteasome 20S subunit alpha 1)
- PSMA5 (proteasome 20S subunit alpha 5)
- PSME3 (proteasome activator subunit 3)
- PSMC6 (proteasome 26S subunit, ATPase 6)
- PSMA4 (proteasome 20S subunit alpha 4)
- UBA52 (ubiquitin A-52 residue ribosomal protein fusion product 1)
- PSMA8 (proteasome 20S subunit alpha 8)
- PSMB7 (proteasome 20S subunit beta 7)
- PSMA7 (proteasome 20S subunit alpha 7)
- PSMB4 (proteasome 20S subunit beta 4)
- PSME4 (proteasome activator subunit 4)
- PSMC1 (proteasome 26S subunit, ATPase 1)
- PSMD4 (proteasome 26S subunit ubiquitin receptor, non-ATPase 4)
- CDK4 (cyclin dependent kinase 4)
- PSMC4 (proteasome 26S subunit, ATPase 4)
- PSMD10 (proteasome 26S subunit, non-ATPase 10)
- PSMD13 (proteasome 26S subunit, non-ATPase 13)
- UBB (ubiquitin B)
- PSMD12 (proteasome 26S subunit, non-ATPase 12)
- RPS27A (ribosomal protein S27a)
- PSMC5 (proteasome 26S subunit, ATPase 5)
- PSMB9 (proteasome 20S subunit beta 9)
- PSMB10 (proteasome 20S subunit beta 10)
- PSMD14 (proteasome 26S subunit, non-ATPase 14)
- PSMD11 (proteasome 26S subunit, non-ATPase 11)

Link: http://www.reactome.org/PathwayBrowser/#/R-HSA-75815
